Organism: Mus musculus
Source: Alliance of Genome Resources disease annotations
Evidence codes: IEA electronic annotation

Associated genes (1):
- Tctn3 (tectonic family member 3): implicated via orthology, IEA based on TCTN3 (Hsa)

Disease: Joubert Syndrome 18
A Joubert syndrome that has material basis in homozygous mutation in the TCTN3 gene on chromosome 10q24.
Identifier: DOID:0110987
Synonyms: JBTS18
Parent terms: is a Joubert syndrome
